Organism: Homo sapiens
Source: Gene Ontology annotations
Aspect: biological process
Evidence codes: IDA direct assay; IEA electronic annotation; IMP mutant phenotype; ISS sequence or structural similarity; NAS non-traceable author statement

Genes annotated directly (7):
- CD34 (CD34 molecule): involved in, IDA (occurs in dental pulp) PMID:12939361
- CEACAM1 (CEA cell adhesion molecule 1): involved in, ISS
- RIN2 (Ras and Rab interactor 2): involved in, IMP PMID:22825554
- RRAS (RAS related): involved in, IMP PMID:22825554
- ADM (adrenomedullin): involved in, IEA
- ASB4 (ankyrin repeat and SOCS box containing 4): involved in, ISS
- HIF1AN (hypoxia inducible factor 1 subunit alpha inhibitor): involved in, NAS PMID:17636018

Genes annotated directly: involved in, ISS; IEA (5):
- DSP (desmoplakin)
- KDR (kinase insert domain receptor)
- RAP1A (RAP1A, member of RAS oncogene family)
- RAPGEF2 (Rap guanine nucleotide exchange factor 2)
- TMEM100 (transmembrane protein 100)

GO term: positive regulation of vasculogenesis
Any process that activates or increases the frequency, rate or extent of vasculogenesis.
Identifier: GO:2001214
Synonyms: positive regulation of vascular morphogenesis
Parent terms: is a positive regulation of cell differentiation; is a regulation of vasculogenesis
Regulates: positively regulates vasculogenesis
